head
Drosophila melanogaster, FlyEnrichr library Anatomy GeneRIF

Set type: genes linked to the term through PubMed papers that mention both

Genes (24):
- wg (wingless)
- ey (eyeless)
- Lar (Leukocyte-antigen-related-like)
- hth (homothorax)
- toy (twin of eyeless)
- nmo (nemo)
- noc (no ocelli)
- Ir25a (Ionotropic receptor 25a)
- pk (prickle)
- hb (hunchback)
- Eph (Eph receptor tyrosine kinase)
- elB (elbow B)
- bsk (basket)
- Sac1 (Sac1 phosphatase)
- salm (spalt major)
- dpp (decapentaplegic)
- Sema1a (Semaphorin 1a)
- Ir93a (Ionotropic receptor 93a)
- sdk (sidekick)
- Dscam1 (Down syndrome cell adhesion molecule 1)
- oc (ocelliless)
- rst (roughest)
- shakB (shaking B)
- Ptp69D (Protein tyrosine phosphatase 69D)
